Organism: Homo sapiens
Source: Harmonizome dataset COSMIC Cell Line Gene CNV Profiles
Set type: cell line
Association: gene-cell line associations by copy number variation of gene across cell lines
Measurement: copy number variation by microarray

Low copy number (10):
- ZNF280A (zinc finger protein 280A)
- ZNF280B (zinc finger protein 280B)
- LOC648691
- PRAME (PRAME nuclear receptor transcriptional regulator)
- GGTLC2 (gamma-glutamyltransferase light chain 2)
- POM121L1P (POM121 transmembrane nucleoporin like 1, pseudogene)
- BCR (BCR activator of RhoGEF and GTPase)
- LINC00226 (long independently transcribed non-coding RNA 226)
- MIR650 (microRNA 650)
- ADAM6 (ADAM metallopeptidase domain 6 (pseudogene))

Gene set: MHH-PREB-1
